Organism: Schizosaccharomyces pombe
Source: PomBase single-locus phenotype annotations

Genes whose perturbation gives this phenotype (2):
- sir2 (histone deacetylase, Sirtuin family, NAD-dependent Sir2): sir2delta (deletion, cell growth assay) PMID:21670521
- pca1 (metacaspase Pca1): pca1delta (deletion, cell growth assay) PMID:21670521

Phenotype: normal growth on valproic acid
A phenotype in which vegetative cell population growth is normal (i.e. indistinguishable from wild type) in a medium containing valproic acid.
Identifier: FYPO:0002618
Synonyms: normal cell population growth in presence of valproic acid; normal cell population growth on valproic acid; normal vegetative cell population growth on valproic acid
Parent terms: is a normal vegetative cell population growth
